# estradiol valerate-dienogest

Organism: Homo sapiens
Source: Harmonizome dataset CTD Gene-Chemical Interactions
Set type: chemical
Association: gene-chemical associations by manual literature curation
Measurement: association by literature curation

Genes (10):
- PROC (protein C, inactivator of coagulation factors Va and VIIIa)
- PLAT (plasminogen activator, tissue type)
- FGG (fibrinogen gamma chain)
- PROS1 (protein S)
- FGA (fibrinogen alpha chain)
- F7 (coagulation factor VII)
- F2 (coagulation factor II, thrombin)
- SERPINE1 (serpin family E member 1)
- SERPINC1 (serpin family C member 1)
- FGB (fibrinogen beta chain)

Link: http://ctdbase.org/detail.go?type=chem&acc=C454300
